GO term: cellular homeostasis
Species: Sus scrofa
Database: Gene Ontology annotations
Description: Any process involved in the maintenance of an internal steady state at the level of the cell.
Identifier: GO:0019725
Parent terms: is a homeostatic process
Child terms with annotated genes: cell volume homeostasis (17); ubiquitin recycling (7); cell redox homeostasis (47); muscle cell cellular homeostasis (7); intracellular chemical homeostasis (355); neuron cellular homeostasis (29)
Aspect: biological process
Further genes annotated only to more specific terms: 432
Evidence codes: IEA electronic annotation; ISS sequence or structural similarity

Genes annotated directly (2):
- AQP1 (aquaporin 1): involved in, IEA; ISS
- RHOT2 (ras homolog family member T2): involved in, IEA; ISS

Genes annotated directly: involved in, IEA (4):
CCR2, IL2RG, IL7R, TRIM32
